Organism: Mus musculus
Source: MSigDB 2026.2.Mm, GO molecular function

Members (8):
- Dclre1a (DNA cross-link repair 1A)
- Dclre1b (DNA cross-link repair 1B)
- Dclre1c (DNA cross-link repair 1C)
- Exo1 (exonuclease 1)
- Exo5 (exonuclease 5)
- Mgme1 (mitochondrial genome maintenance exonuclease 1)
- Pld3 (phospholipase D family member 3)
- Pld4 (phospholipase D family member 4)

Gene list: GOMF_5_3_DNA_EXONUCLEASE_ACTIVITY
5'-3' DNA exonuclease activity
Exact source: GO:0035312
